Organism: Danio rerio
Source: Gene Ontology annotations
Aspect: biological process
Evidence codes: IBA biological aspect of ancestor; IEA electronic annotation; IMP mutant phenotype; ISS sequence or structural similarity

Genes annotated directly (6):
- slc51a (solute carrier family 51 member A): involved in, ISS
- slc10a1 (solute carrier family 10 member 1): involved in, IBA
- slc10a4 (solute carrier family 10 member 4): involved in, IBA
- vps18 (VPS18 core subunit of CORVET and HOPS complexes): acts upstream of or within, IMP PMID:16000385
- slco1d1 (solute carrier organic anion transporter family, member 1D1): involved in, IBA
- si:cabz01068815.1 (si:cabz01068815.1): involved in, IEA

Further genes annotated to more specific terms (2):
- abcb11a (ATP binding cassette subfamily B member 11a)
- abcb11b (ATP binding cassette subfamily B member 11b)

GO term: bile acid and bile salt transport
The directed movement of bile acid and bile salts into, out of or within a cell, or between cells, by means of some agent such as a transporter or pore.
Identifier: GO:0015721
Parent terms: is a lipid transport; is a monocarboxylic acid transport; is a organic hydroxy compound transport
Child terms with annotated genes: canalicular bile acid transport (2)
